Organism: Homo sapiens
Source: Harmonizome dataset GO Molecular Function Annotations 2025
Set type: molecular function
Association: gene-molecular function associations from curated gene annotations
Measurement: association by literature curation

Genes (97):
ACTN2, ADAP2, ALOX15, AMER1, AMER2, AMER3, ANXA2, ANXA8L1, ATP13A2, AVIL, CGAS, CLVS1, CLVS2, COMMD1, DEFB4A, DNM1, DNM2, EXOC1, FCHO2, FLII, FRMPD4, FZD7, GRAMD2A, GSDMA, GSDMB,
GSDMC, GSDMD, GSDME, GSN, HIP1, HIP1R, JPH2, KCNH1, KCNJ1, KCNJ2, KCNJ3, KCNQ1, KIF16B, KRIT1, LAPTM4B, LDLRAP1, MAPKAP1, MAPT, MARK1, MYO1B, MYO1G, NCAPG, OBSCN, OSBPL2, PARD3,
PFN1, PFN2, PHLDA3, PICALM, PIRT, PLA2G4E, PLCB1, PLCD1, PLCZ1, PLEKHA4, PLEKHA5, PTGES2, RAB35, RAG2, RLBP1, RPH3A, SCIN, SDCBP, SDCBP2, SESTD1, SH3PXD2B, SLC9A1, SNAP91, SNX14, SNX18,
SNX20, SNX21, SNX3, SVIL, SYT7, SYTL2, TIRAP, TPCN2, TRPM3, TTPA, TTPAL, TULP1, TULP3, TWF1, TWF2, VIL1, VILL, WASHC2C, WDR45, WDR45B, WIPI1, WIPI2

Gene set: phosphatidylinositol bisphosphate binding
Interacting selectively and non-covalently with phosphatidylinositol bisphosphate. (Gene Ontology, GO_1902936)
Link: http://amigo.geneontology.org/amigo/term/GO:1902936
